Organism: Gallus gallus
Source: Gene Ontology annotations
Aspect: cellular component
Evidence codes: IBA biological aspect of ancestor; IEA electronic annotation

Genes annotated directly (3):
- BAZ2A (bromodomain adjacent to zinc finger domain 2A): is active in, IBA
- GLTSCR2 (glioma tumor suppressor candidate region gene 2): colocalizes with, IEA
- SIRT1 (sirtuin 1): is active in, IBA | located in, IEA

GO term: rDNA heterochromatin
A region of heterochromatin located at the rDNA repeats in a chromosome.
Identifier: GO:0033553
Synonyms: ribosomal DNA heterochromatin
Parent terms: is a heterochromatin
